Gene list: DMRT1
Species: Homo sapiens
Database: Harmonizome dataset ChEA Transcription Factor Targets
Description: doublesex and mab-3 related transcription factor 1. This gene is found in a cluster with two other members of the gene family, having in common a zinc finger-like DNA-binding motif (DM domain). The DM domain is an ancient, conserved component of the vertebrate sex-determining pathway that is also a key regulator of male development in flies and nematodes. This gene exhibits a gonad-specific and sexually dimorphic expression pattern. Defective testicular development and XY feminization occur when this gene is hemizygous. [provided by RefSeq, Jul 2008] (NCBI Entrez Gene Database, 1761)
Link: http://www.ncbi.nlm.nih.gov/gene/1761
Set type: transcription factor
Association: target gene-transcription factor associations from low-throughput or high-throughput transcription factor functional studies
Measurement: association by data aggregation

Genes (1976):
SMAD1, ENPP4, FZD6, SEC14L1, EXO5, SPECC1L, MAP3K2, ZNF579, CRYBB3, HSPB8, MPPE1, AKT2, VPS13A, ANKRD10, EPB41L3, RSU1, FAM78B, CAND1, SOS1, RCSD1, CACNG7, UBAP2L, CDC25A, PRPF40B, IPO5,
SIK1, NR1H4, KMT2A, HNRNPL, MOB1B, TCF7L2, CREBRF, TRNAU1AP, RNPC3, FYN, ZNF112, CNEP1R1, DUSP6, ENAH, AIRN, FAM184A, APP, WNT5A, ADAM9, PDE11A, TSLIG3A, ITGAE, RBFOX3, PHLDB1, ELFN1,
SLC26A11, XK, MYL6, RBMS2, SLC46A3, CKB, PTPN1, COL20A1, EHBP1, CNIH3, IWS1, WIF1, IER5, SIRT1, HDAC4, RNF43, PRMT1, TOMM20, CHIC2, SEMA3G, XPO1, MXD1, GPR161, AZIN1, RAPGEF2,
PRR12, EMG1, ZFP36L1, PEX6, ZSCAN2, C3orf18, YOD1, ARHGAP10, PC, DHX30, TM6SF2, HIVEP1, LPCAT1, SH2B3, DZIP3, ADCY6, TSPAN4, NCKAP1, OTULINL, IPO8, BCAT2, NAT14, DVL2, CLASP2, MOB1A,
PRDX4, TRIM28, PANX2, GTF3A, GLI1, F2RL1, PCBD1, PCNX2, C8G, MID1, FBXO6, LSP1, MUC6, KDM5B, FAM120A, WNT4, CUTA, SESN1, TWF1, NTPCR, HOXB9, SEC16B, FNTB, CUL3, CDC37,
NEDD4, RNF4, TSPAN13, COPS3, CGN, TMEM158, RBM26, CNST, TBC1D31, CHRNA7, MYH14, CDH2, FUNDC2, ROCK1, HOXD3, DNAI1, INPP4A, METTL22, IRAK3, RBM39, TTC14, ADGRA2, WNT5B, EIF5A, PDE10A,
SHC1, TPCN1, MACROH2A1, TPT1, NUMA1, OAS2, GAPDH, SCN2B, DPYSL2, AUH, CHST12, TNRC6A, FLAD1, CIRBP, GPR108, ARHGAP5, EPAS1, FHL3, SSH2, CALN1, RHOG, BRAF, CPSF6, TCF19, PTK2B,
DLEU2, AZIN2, ATF1, BHLHE23, ZNF703, KIAA0930, CORT, GRB7, ERICH6B, RPS23, MRPL23, PLPPR1, TSPYL2, APBA1, TMUB2, HM13, MBTPS1, KLF13, SAR1A, PLPP7, NDUFAF2, THRB, LAMP1, SNRNP70, PHLPP1,
GADD45B, ZBTB7B, FOXD2, CUX1, ZC3H12A, NFAM1, NPEPL1, UBE2D2, UBA7, AFAP1L1, ITGA5, TLCD2, DDHD1, TMEM80, CCDC136, CPSF7, NT5M, HNRNPK, EYA4, PPARA, ROR2, ABLIM1, PUM3, NTF3, PLOD2,
PARD6B, PRKAR1B, ZNF566, PRR14L, KRT2, ID4, EPHB4, CASP3, FAM53C, DDHD2, DNAJC14, TGFBR1, FOXO3, OSBPL3, JADE1, NUP153, GPC1, TCF3, SPTLC1, MARK1, GPATCH2, ATXN7L3B, CARHSP1, RRBP1, ITGB5,
WFDC2, TNFSF12, LMNTD1, PCED1B, WARS1, AARS2, ZNF207, DDIT4, RRP15, WFS1, ALDH1B1, ZBTB20, NEAT1, OPN4, HHIPL1, MEAF6, NR4A1, DYNLT4, RGS3, ARHGEF10L, ERF, SP2, TMEM185B, TFAP4, IGDCC4,
TMEM119, SETD4, SMARCAD1, TXNDC15, RPS6KA2, MIR17HG, C1orf210, USP4, DNM1, EGR1, C19orf12, LRMDA, SLC25A39, AP1G1, RAB37, TANC1, ELN, SLC6A6, MTO1, POR, PNPLA2, KDM7A, IBA57, JPX, GPR3,
ATF7, PTBP1, MSH3, TNNI1, THRA, GADD45G, HK2, WRNIP1, CHD3, RBMS3, ABCB10, RNF146, PTPRN2, MAGED2, SAXO6, ZCCHC2, FLNA, NFATC2, DTX1, TAMM41, SSH1, TWIST2, WBP2, GPRIN1, ELK3,
ILRUN, SPSB3, NPTN, ARHGEF2, FLNC, MAP4K4, GAS2L3, MFHAS1, SRGAP3, SP1, CD248, IGF2R, POPDC2, TMEM182, PALM2AKAP2, TDRD1, MON2, SAP18, FCHSD2, ULK2, ECHDC2, DSCAM, NPAS2, DAGLA, ST3GAL5,
FLVCR1, KDM2B, HUNK, PIP4K2B, PRKN, PLCL2, FZD2, CDK2AP1, IREB2, BNC2, FAM170B, SIPA1L1, DCUN1D4, EPCIP, WSCD1, ZFP91, DAAM2, DOCK2, WDFY3, PALS1, BRI3, KAT6A, TRAK1, IGF2BP1, TFAP2C,
CDK2, SHROOM4, ATP7A, CSK, CCDC106, ZFR, DMRT1, FGFR2, TNFSF4, MEF2D, LRRC42, TACC1, IGF2BP2, TEAD3, PTPRF, QRSL1, MCRIP1, BRIP1, BRD2, ETV1, RALY, CARMIL3, CRACDL, CDK2AP2, REEP3,
CEP85, STARD13, PER2, AIP, SAP30, TSHZ3, NR1H2, NMUR2, BRPF3, ZNF629, TEKTIP1, ATP1B1, NCAM1, EPS8, RICTOR, BRSK2, PSEN2, SYVN1, SRSF4, SLC5A6, SLC23A3, MYL10, PCDH8, VAPA, ALDH1A3,
DMKN, PSMG3, MIER3, VAC14, HOXD4, FAM174B, PRDM15, BCL2L13, CCNK, PTP4A2, MXRA7, HSPA12A, GLCE, DAZAP2, TMEM51, G3BP1, SLC4A3, EHBP1L1, MYH3, PLXNC1, GPC6, PAG1, ARRB1, ATOX1, ID1,
NCOA5, DCAF6, MIDEAS, EIF4ENIF1, ADGRE5, PJA1, PRDM16, ANKS1A, ANO6, KDM3B, TEX15, SEC61B, ELAVL3, ITIH5, SMC3, NEK3, MVK, ASF1B, MTF2, CPLX2, TIPIN, RRAGC, DNAJC27, HSD17B3, IRX2,
NOL9, IL11RA, KPNB1, ESR1, MAP3K7, CORO1C, ZNF266, PWWP2B, RGS6, SALL3, C20orf96, SETD3, PWWP2A, PDCD6IP, ADAMTSL1, ANKHD1, PFKP, TMEM69, MAPK7, PHKA2, TLE3, SPACA6, GNAL, NHLRC2, ZNF536,
MAP2K4, RRAD, FUBP1, QKI, GJA1, HEXIM2, NAPA, ZNF467, TRIP12, MFAP4, INKA2, SSC4D, DNTTIP1, OSBP2, EIF1, GNB4, CDH23, RAB3GAP2, MXD4, PCDH1, CASD1, ERICH3, MCM9, TNFSF11, SIRPA,
IRF2BP2, CRYAA, FGD4, DLG5, CDADC1, SLC37A3, RAMAC, NCAPD3, SIX5, SLC22A8, UBE2E3, MOB3B, ATP5PB, ZNF606, PNPLA6, LGI2, NPAS3, AGAP2, HOGA1, LSM14A, LSM12, ADAMTSL5, MGAT3, MTCL2, DHX40,
HS6ST1, POU2F1, SATB1, ARHGEF5, ABCA3, SENP1, ANXA8, HDLBP, UXS1, CALM2, MYPOP, SMO, ASRGL1, NF1, KLF6, LOC100129361, NBEA, SLC44A1, SEC24D, KMT5B, NACAD, SPNS2, DOCK8, MTUS2, SPOCK1,
ARF3, RUBCN, GATA3, BIRC6, DOCK10, MRPS6, BCKDHB, TXNL1, THUMPD2, ATAD5, SPTSSA, ALG2, CCND1, GOLGA4, CIZ1, BAZ1A, FUBP3, SEMA4G, KHDRBS2, ECSIT, DEPTOR, RNF220, FHOD3, SNX16, ADAP1,
SEMA5A, CNKSR3, CROT, RELT, RPS6KB1, ERG, ZGRF1, YWHAE, NINJ1, ELK4, FEM1C, DLGAP2, SMYD3, ESRRG, CMTM3, PIGQ, BCL7C, AHNAK, ZBTB2, PRKCZ, PLK3, CAPG, KLHDC7A, ZFTRAF1, STX4,
CDC42EP1, F8, PSMB6, PIGN, WWC2, SPIRE2, ZBTB14, HLF, BRF1, RIPK3, GREB1L, SLC8A1, HOXB13, ATIC, OPTC, NOS1, PIAS2, CBFA2T3, LRP6, DAO, KAT6B, CARTPT, BNIP3L, TTC7A, POLR1D,
ATP5PO, CEP41, PTPN23, ATXN2, BCL6, G2E3, PCSK6, UBR2, GGACT, RAMP3, WDR46, RPS14, BASP1, WASF2, RBPJ, ABHD17A, EML3, HNRNPA2B1, RSPO3, FAM171A2, DCC, ZNF384, SLC52A3, NKX3-2, HDAC7,
RNF44, WDR73, NSD1, COCH, TMEM108, LRRC49, ANKRD55, CRADD, ZNF518A, HS2ST1, DBN1, PHF1, SRF, TCF25, AXL, BHMT, BRCA1, EIF3H, COPB2, TEX264, RAPGEF5, PIAS1, TOB1, ARHGEF40, ZFAT,
PHACTR4, INAFM1, NFX1, SMNDC1, SLC16A5, GSX1, GMPR, BARX2, JCAD, COX20, PPM1M, PARP1, ZZZ3, EML1, AFF3, SCAMP5, MTHFD1L, KCNIP3, NEDD4L, PRKAB1, TAF5, IGF2-AS, PHF5A, PDGFRA, ACLY,
IGF1R, CKS1B, SLC43A2, ZNF253, ST18, SMAD6, PAWR, HEMK1, ING3, UBE2Q1, BCAS3, PTGR1, NAA38, NFIB, DOCK9, DPM1, PSMD5, LY86, PPP2R5A, RGS9, PRKACB, LONRF1, VWA3B, COL4A1, TPH2,
CREBBP, ASPH, ECE1, TRIO, STAG2, ABCD4, IGFBP5, MDH2, RNF11, NFIC, BCKDK, AGPAT1, MICOS10, CNTNAP1, TTC13, TMEM68, CLPB, TTC21A, AIRE, HMBS, PDS5B, FIZ1, SLC5A3, ERBB2, MTDH,
NUDT3, RHBDD2, ACAD10, HIF1A, FKBP4, DCLRE1B, ARID3A, MTRES1, SULF1, PHF3, ZNF462, SYNPO, BCL7B, HBS1L, CEBPB, ATXN1L, UBE2I, COX11, UBE2H, PDYN, TSPYL1, SPATA18, GOLGA7, GAB2, ZNF236,
SLC39A7, RNF32, GPBP1, AKAP11, SOAT1, CNNM1, ZDHHC2, ABTB2, UBE2V1, CD302, EDN2, DEUP1, ZNF865, RELCH, SMDT1, ALOX12, RNPS1, CIAPIN1, NIBAN1, CEP76, ST6GAL1, CLDN23, DGKZ, ASB10, RBPMS,
MAP2K2, SFMBT1, JUND, PPRC1, SLC38A4, RPS6KA1, ZNF438, PPM1H, ZNF729, PTEN, FAF2, SLC24A3, NOTCH2, NDUFA7, WSB2, TNS1, UTP3, PRKAG2, RB1, PPP1CA, GSTA3, UBALD2, SCARF2, CSPG4, NFATC4,
KIAA0232, NISCH, NKX6-1, DENR, NFKBIA, SOBP, PDZD8, RTN4RL1, ARMC2, MCU, USP31, MEIS2, RPL12, ICOS, GGNBP2, SLC35F5, PTGES, IGF2, GPD1L, PGBD5, PPP5C, TNS3, WNT7B, MYO1E, CLIP2,
LPP, PXYLP1, RNF5, RPS3, PBX2, ARHGEF10, EIF5, KIT, FOXP1, GSK3B, SPEN, GRIP1, WNK3, LZTS2, NDE1, NR2F2, SEMA3F, NECAB2, EVI5L, TMX1, PLCG2, LARP4B, STRAP, PRP4K, JAK1,
CNTN2, RD3, MATR3, ATAD2, STAG1, IKZF4, PCMTD1, MORN1, ASPHD2, PTOV1, MRE11, SLC4A2, HMGA1, ESRRB, GGTA1P, TAOK2, CAPZB, AACS, C14orf180, NR3C1, CEP70, BTBD19, ABHD11, PPP3R1, PURA,
SPRED1, GRK6, SLC30A9, EPHA7, HRH2, MED27, S1PR2, CTNNB1, SLC66A2, KIFC3, ZNF740, PKD1L2, DPYSL5, IMP4, ROPN1L, YWHAZ, CASKIN2, LGR5, PHYH, OLA1, PTK7, LARP7, CLIP4, EIF2A, ARID5B,
CLDN12, SOX5, TLE4, AP3D1, MED12, APLP2, MRPS21, LLGL1, PLEKHG5, LMTK1, TMEM59, FOXK1, WDR6, FAM135A, SPESP1, KLF3, HIF3A, KMT5A, MFNG, TGM2, MEIS1, EIF4E3, CIC, HTRA3, SPTBN4,
ARL8B, CERS6, PSMD14, PACSIN2, PROX1, CCM2, ST6GALNAC3, CRLF1, PIP5K1B, EIF4G1, GXYLT1, SH3PXD2A, OGA, CALM3, PFKFB3, PSMC4, PLEKHG1, SKA3, FKBP2, ARRDC3, IFNGR1, CEP152, GGNBP1, DLG3, PIKFYVE,
PLG, H3C7, PRDM6, DRAP1, PTCD2, NCS1, HYCC1, COL13A1, MRPL2, IFNGR2, INAVA, CACNA1C, TOP1, FREM1, PLAC8, FFAR2, EPC1, ZNF668, REM1, MAP3K1, SLC9A9, RFX5, CRABP1, LUC7L2, VWA2,
CRIP2, DNAJC10, BRWD1, RCHY1, GET4, PAXBP1, PTPN11, CHRNA1, PUF60, DNAJB4, NAIF1, POGZ, ADAM23, VRK1, OGT, TNRC18, ZNF24, ASS1, NPM3, RCBTB2, PSKH1, NSUN3, EED, KANSL1, NAA25,
ZCCHC13, PHF12, FBXO24, MPP2, MAP1A, SV2C, RACK1, CFAP100, FOXP4, TULP4, SLC39A3, CGGBP1, ABHD2, ZC3HC1, ZNF787, PRR30, STAT3, CAMTA1, SRSF10, LANCL2, PTPN12, ANKRD17, SENP7, VPS26A, DMPK,
PTPRT, SSTR3, ARID1B, B4GALNT4, ENO1, SLIT3, RMND1, SLC2A5, CUEDC1, ZNF398, EFNA5, BEAN1, MYRFL, UTP6, DLX5, SVEP1, RNF111, POLR2A, MSI2, ZNF280C, CCDC88C, H2BC17, POLR1C, AQP6, TEN1,
CAND2, NIN, SEC62, C19orf47, APBB1, SIPA1L2, DNAH2, TEF, RANBP3, ZNF618, DDIT3, RPL26, DEPDC5, DCAF4, MYBPC2, TICAM1, ZNF385B, ZFPM2, SUCLG1, CHUK, ATP11A, BRD1, CREBZF, EPB41, CMTR1,
PTH, LRIG3, RPE, EEF2K, CYS1, ATG9A, PLXNB1, HOXD8, MPC1, EIF2S1, EIF4A3, LEPROTL1, SEPHS1, CLCF1, HDGF, GNAI2, ACAP3, NPHP4, RTKN, CDH15, MAPKAP1, TRIB2, BPTF, CLCN2, LCP1,
TBATA, DCUN1D2, BICRA, ZNF583, CDH26, KCTD3, SNAP25, IRS1, PAPOLA, ARRDC1, NAA50, GRIN2C, RAB11FIP5, HCFC1, GAS6, E2F3, TIFAB, EIF4B, DYRK2, LANCL1, RREB1, ZNRF2, TRIB1, TTC7B, ATRNL1,
KRT18, AJUBA, ADA, TENT5A, CDK12, ELF2, ZNF385A, FRG1, RAPGEF4, CCT5, CRTC1, TMCO1, CAMK1D, SAE1, PLXNB2, LAMTOR2, POU4F2, RAB7B, LYG2, VTI1A, NRP1, FRMD6, MTR, SSBP4, LEF1,
HS6ST3, TNRC6B, AGTPBP1, CCDC32, PDGFRB, MICU2, ZNF616, HRCT1, RSPH14, SMUG1, STRN, ZNF597, DIPK2A, POMGNT1, ZBTB4, AGFG1, SMCHD1, TLE5, ACTB, CRLF3, MGAT4A, AGER, CTNNBIP1, CDIP1, GATA2,
MEMO1, F11R, PIK3R1, KLHL12, EMP2, UBE2D1, TRUB1, NADK, TAFA5, XXYLT1, TCF4, PRKDC, MTUS1, NEK6, ZBTB40, DDX11, TRAF1, AK2, SON, CDH11, DNTTIP2, PDE4B, GAS1, TNIK, CHP2,
UBR3, FAM171A1, AGPAT3, ASIC2, IFNAR2, BST1, CLIC6, TMEM64, NLK, PPP3CA, GDF10, EP400, GSTZ1, NPM1, CXCR2, TM2D3, GDI2, TEAD1, HES1, DRG1, PMAIP1, FSD1L, CRTAC1, AJAP1, HDGFL2,
ZNF644, FOXN2, AXIN2, TMEM98, RNF8, CGAS, ACSF2, VWA8, CHAF1B, BLCAP, USP29, RNF215, GTF2I, CPT1C, CPNE5, TARDBP, FAM241B, SDC4, BRI3BP, RUNX3, QRICH1, RTL6, GK5, TRIM29, NKAIN4,
PTPN4, NME1, VWF, TMEM132C, NDRG3, CHP1, PPP1R21, PCBP3, FAM216A, TAOK1, MYADM, ANKH, SIM2, STK17B, PDGFA, RPL10A, PCSK4, SPDL1, DHDDS, OTX1, SLC14A2, ARHGAP35, C19orf38, WDR26, SRM,
PDCD5, RIPPLY3, RPL7, MSL2, ACTR10, CCNL1, PMEPA1, TGFBR3, PCGF1, SLC2A9, SUPT5H, LRRC8C, CALM1, DUSP4, JARID2, TACC2, DTNB, MORF4L1, DGUOK, CTTNBP2NL, ZMYM3, IGFBP7, CTDP1, BAZ2B, IFFO2,
ASCC2, NR5A2, NCOA1, KDF1, ZKSCAN2, RN7SK, DHCR7, IPPK, OPA1, FBXL20, APOL6, CSNK2B, PCBP2, DCUN1D1, HSPG2, MEX3C, ZNF335, FBXL7, PPP4C, LDHA, NFE2L1, WIZ, C2CD4C, EXT1, SUPT20H,
FBXL19, HSPBP1, AK3, SLC4A4, TRPC7, C6orf120, SFXN1, SUMO2, RASSF3, SPEF1, ADRB1, POP7, NETO1, BSN, KAZN, CALCOCO2, KIAA0586, CPM, SLAIN2, LRBA, ANP32E, HSPA4, KCNK12, TTLL4, SKAP1,
EXOSC1, INO80D, SLC25A14, USP12, TMEM62, UBE2D3, RABGAP1L, SYDE1, MAPRE1, PRDX1, CRLF2, SRCIN1, RAB5C, SORL1, EPN2, LYPD6, TIMM10B, MAD2L1, SLC13A4, CLIC4, RASGRP2, PPP1R11, MIDN, EFNA3, GSC,
FGFR3, GDI1, SLC16A10, FBXO44, PPM1D, PANK1, NXN, SHISAL1, UQCC6, PSMB2, RRP7A, GNPAT, LATS2, KIF5C, TIMP2, INHBB, TMT1A, SYF2, NMT2, TBR1, ZNF217, EIF3B, CSDE1, NOL7, NFIA,
ALDOA, ANXA4, FBXO27, DORIP1, TRPM3, IFI30, IRS2, RALGPS1, LENG8, HUWE1, SRCAP, ZNF428, ATXN2L, BHLHE40, SDC3, TMPO, MBTD1, SYNE2, ENC1, B4GALT1, TRIM8, NR4A2, PRKCE, USF2, GABPB1,
FADS3, HLTF, WWTR1, DCAF11, ARHGAP26, FBH1, PRRG2, SWT1, FBXO43, MFSD12, L3MBTL2, ARAF, ZEB2, INTU, IQSEC3, MYL2, JADE3, PREX1, DHX35, EP300, CLEC16A, SDK2, NDUFA2, SEMA6B, PITPNC1,
AHDC1, MARVELD1, ICOSLG, PTPDC1, MARCKS, VPS4B, SOCS7, SLC25A4, KDM6B, SOCS1, ZNF281, ADGRL1, FBN2, TRIM59, KCNJ4, RIN2, ROBO2, DRC3, MYEF2, HMGXB4, IRF2BP1, MCPH1, LRRC74A, TSEN34, VPS37B,
RPS19BP1, PIP5K1A, GADL1, P2RX7, C2CD5, ABRAXAS1, KCNH2, RGCC, SIM1, FAAP20, SLC25A24, RAB11FIP4, CADM1, NR6A1, GAREM1, ZNHIT1, PFN2, SKIL, PMS2, GPAT3, RPS7, ADAM19, RND3, ABI2, DENND11,
SERINC4, KLF16, STK11, RPH3A, AS3MT, SHC4, HVCN1, CYGB, PNPLA1, KLHL36, B3GALT6, ULK4, HAUS6, CFAP20, SLC10A1, PPFIA3, RPIA, HERC1, UPF3A, SLC38A2, GALNT2, MSRB2, FTL, TLK2, CCDC34,
TMBIM6, GNAO1, UPB1, MTMR2, TRIP4, GCOM1, RASSF7, RIN1, HBEGF, FRMD5, GOLM2, DDX42, CD247, PPP2R5B, ADH4, USP53, ATP8B2, ADAMTS9, TRMT1L, PPARGC1B, SRBD1, GABARAP, BACC1, SGCE, YWHAB,
DAPK1, TMOD1, TEX2, AP1B1, SLC31A2, GPN2, CCR9, PRTG, KCNK2, MEAK7, MAFB, TOB2, CDH13, NCKAP5L, GATAD2A, JMJD1C, NEURL1, PCBP4, PROK2, COPZ1, TET2, ABCC12, MSRB3, PRR16, HOXC9,
APLP1, IFT140, H6PD, H2AZ2, MAP4K3, PLPP3, GTF3C1, TESC, RPS3A, DNAL1, C5orf24, FARP1, TMSB10, GART, LTO1, TFCP2, SIL1, RAD23B, FAT1, ANK3, SBNO1, CUX2, SEC23IP, PTPRG, INSYN2B,
NCK1, ERO1B, SULF2, FAM209B, BDKRB2, CDC42SE2, MEX3A, TAFA3, ARHGAP32, NLGN2, RASL11A, UVRAG, LRP1, KRT84, ACTG1, ASPG, ACTN1, GOLM1, MLLT6, SSPN, MMS22L, CPE, ATXN7, ITGA3, CCND3,
MGAT1, VMA22, DNMT3A, NOVA2, RAB33B, ACAA2, PKP4, SPINDOC, NACC2, SHC2, UGGT2, TMEM263, ARL2, ATP1A1, BMP1, NOAZFP, RBM43, NSRP1, SALL1, PHIP, PRDM9, ATP11B, DENND4B, SMCO2, MFSD2A,
ATP6V0A4, DNAJA4, HHAT, CIT, HP1BP3, RBBP6, C18ORF21, CLTB, NUFIP1, ZNF354B, REV1, SOX4, VAV2, STBD1, RPL7L1, TRAF3IP2, GNAS, NENF, RAB7A, TENM4, PRDM10, CCNG2, ARHGEF12, KLC4, JUNB,
MAPK14, TTC28, NREP, GABRP, DTX3, BLOC1S6, IQGAP2, PRRX2, ZXDA, SEMA5B, CYCS, PZP, NRG4, PRICKLE1, TNNT3, DCAF5, SEC24C, TUT7, CADM2, WNT10A, SLC4A5, DPF3, YAP1, PTPN2, AGAP1,
TNK2, INSR, DUS3L, LMO2, IDH2, EMILIN1, NUMB, RCL1, ICMT, ATOH8, CUL4B, RPS6KA4, COL6A3, VPS54, TFPI, TFAP2A, MAF1, NTM, BAZ2A, RORA, ZC3H7B, GABPB2, TGFBI, PPP1CC, REEP5,
CBX5, PLCL1, ZNF362, AK4, L3MBTL3, TBX3, FBXO5, PITPNB, POU3F3, MSL1, WTIP, AGO2, PASK, ASB7, UQCC2, CD276, HSP90B1, CACNA1A, BACH2, PHKB, BZW1, RPL7A, ERMP1, PNLIPRP2, LRRC58,
RIN3, ZDHHC17, MARK2, GBP6, RUNX1, COQ10A, CNOT6, GUK1, SMURF1, UHRF2, MORF4L2, PGAM5, TSHZ1, SLC35B4, SRC, GNB2, TMEM209, PARP8, RNASEK, GTPBP1, SLC25A11, LRCH1, SRRT, ZNF521, RABAC1,
PHLDB2, NTRK2, ADGRG1, GMEB1, GALR1, SHISA6, TMEM144, ZHX2, TSPAN17, NECTIN1, ME1, FDFT1, UBE2B, CCDC88A, FAM76A, MLANA, FNDC3A, ABI1, FOXJ3, LGALS7, AUTS2, ATRAID, NUP205, HMGA2, ACOT11,
H3-3B, IL3RA, SERHL, YY1, PUM2, NMT1, SPAG9, PRKACA, TMPRSS2, ITSN2, ANKFY1, LONP2, NEK7, HMGB1, ST8SIA1, CLTC, UBC, CARD11, PPT2, GATA6, BTBD17, TULP1, SOX6, ZNF563, DLGAP1,
TSHZ2, SETD1A, RARA, KCNK3, SEMA4D, PATZ1, GMPS, IFT57, CACNA1G, ATF2, MKI67, BCL7A, ACVR2B, PGRMC2, TSN, MYH10, SPIN1, HNRNPH1, UTRN, TGIF2, LSM2, SLC39A10, MYT1, PSMB10, PARP3,
EIF4G3, KDM5C, ARHGEF17, PSD3, TRMT112, GPATCH8, GUCD1, RYK, CUEDC2, MYSM1, STAMBP, PDE6D, RPS19, RHEBL1, LFNG, OXR1, RPP21, PSD, CXXC5, SDK1, KCNIP2, MON1B, LY96, OTOP2, COL26A1,
IQSEC1, KIF13A, ZFYVE21, CD83, KSR1, EDRF1, SMARCA4, MNT, NAA35, POLE2, JMY, ZBED4, PDZRN4, TACSTD2, LURAP1, IST1, DLG4, AIMP2, TET1, PARG, BTAF1, CUL5, SEL1L3, AP3B1, TCF12,
CD47, TLK1, UBE2R2, VDAC3, SKI, TMEM117, FOXO1, JAK3, ALG10B, NAB1, PPP2R5D, OS9, KIAA1191, LTAP1, MEPCE, NRG2, RGS14, SRPK1, ABHD10, ENPP1, TSC22D1, FAM91A1, DPP6, CHD4, MED21,
UBOX5
